Phenotype: increased body mass index
Species: Rattus norvegicus
Database: Rat Genome Database, Mammalian Phenotype annotations
Description: greater than normal average of a measure of weight for height
Identifier: MP:0006087
Synonyms: increased BMI
Parent terms: is a abnormal body mass index

Genes whose perturbation gives this phenotype (1):
- Lepr (leptin receptor): PMID:9032111
